microRNA set: Incretin synthesis secretion and inactivation
Species: Homo sapiens
Database: miEAA, miRPathDB Reactome mature

microRNAs (2):
- hsa-miR-200b-3p
- hsa-miR-140-5p
